Organism: Homo sapiens
Source: Harmonizome dataset GO Molecular Function Annotations 2025
Set type: molecular function
Association: gene-molecular function associations from curated gene annotations
Measurement: association by literature curation

Genes (52):
- ANXA7 (annexin A7)
- MCTP1 (multiple C2 and transmembrane domain containing 1)
- C2CD5 (C2 calcium dependent domain containing 5)
- ANXA2 (annexin A2)
- ANXA4 (annexin A4)
- SYT1 (synaptotagmin 1)
- ANXA3 (annexin A3)
- MCTP2 (multiple C2 and transmembrane domain containing 2)
- ANXA8L1 (annexin A8 like 1)
- RPH3A (rabphilin 3A)
- PCLO (piccolo presynaptic cytomatrix protein)
- CPNE3 (copine 3)
- CPNE6 (copine 6)
- CPNE9 (copine family member 9)
- ANXA1 (annexin A1)
- DYSF (dysferlin)
- CPNE7 (copine 7)
- ESYT2 (extended synaptotagmin 2)
- CPNE1 (copine 1)
- PLA2G4C (phospholipase A2 group IVC)
- SYT15 (synaptotagmin 15)
- CPNE4 (copine 4)
- CPNE8 (copine 8)
- SYT2 (synaptotagmin 2)
- PLA2G4F (phospholipase A2 group IVF)
- CPNE2 (copine 2)
- PLA2G4A (phospholipase A2 group IVA)
- SYT4 (synaptotagmin 4)
- SYT7 (synaptotagmin 7)
- SYT5 (synaptotagmin 5)
- SYT9 (synaptotagmin 9)
- ANXA6 (annexin A6)
- CPNE5 (copine 5)
- SYT8 (synaptotagmin 8)
- SYT17 (synaptotagmin 17)
- ANXA10 (annexin A10)
- DOC2B (double C2 domain beta)
- SYT13 (synaptotagmin 13)
- SYT10 (synaptotagmin 10)
- ANXA13 (annexin A13)
- SYT6 (synaptotagmin 6)
- SYT3 (synaptotagmin 3)
- PLA2G4D (phospholipase A2 group IVD)
- SYT12 (synaptotagmin 12)
- ESYT1 (extended synaptotagmin 1)
- ANXA11 (annexin A11)
- ESYT3 (extended synaptotagmin 3)
- PLA2G4B (phospholipase A2 group IVB)
- SYT15B (synaptotagmin 15B)
- ANXA5 (annexin A5)
- PLA2G4E (phospholipase A2 group IVE)
- ANXA9 (annexin A9)

Gene set: calcium-dependent phospholipid binding
Interacting selectively and non-covalently with phospholipids, a class of lipids containing phosphoric acid as a mono- or diester, in the presence of calcium. (Gene Ontology, GO_0005544)
Link: http://amigo.geneontology.org/amigo/term/GO:0005544
